Organism: Schizosaccharomyces pombe
Source: Gene Ontology annotations
Aspect: cellular component
Evidence codes: IDA direct assay; IEA electronic annotation

Genes annotated directly (5):
- alp14 (microtubule polymerase alp14): is active in, IDA (existence overlaps mitotic M phase) PMID:14742702 | located in, IEA
- alp7 (kinetochore-associated protein Alp7): is active in, IDA (existence overlaps mitotic M phase) PMID:14742702
- ase1 (antiparallel microtubule cross-linking factor Ase1): is active in, IDA PMID:15647375; IDA (existence overlaps mitotic prophase) PMID:28513584
- dis1 (TOG/XMAP215 microtubule plus end tracking polymerase Dis1): located in, IEA
- mad2: is active in, IDA (existence overlaps mitotic anaphase) PMID:11950879

Further genes annotated to more specific terms (3):
- ask1 (DASH complex subunit Ask1)
- dam1 (DASH complex subunit Dam1)
- klp2 (kinesin-14 family minus-end directed microtubule motor Klp2)

GO term: mitotic spindle microtubule
Any microtubule that is part of a mitotic spindle; anchored at one spindle pole.
Identifier: GO:1990498
Parent terms: is a spindle microtubule; part of mitotic spindle
Child terms with annotated genes: mitotic spindle polar microtubule (4); mitotic spindle kinetochore microtubule (1)
